# small GTPase binding (GO:0031267) (part 2 of 2)

Organism: Homo sapiens
Source: miEAA, GO Annotations indirect mature

microRNAs, continued:
hsa-miR-508-5p, hsa-miR-3132, hsa-miR-4439, hsa-miR-6516-3p, hsa-miR-4723-5p, hsa-miR-3134, hsa-miR-4254, hsa-miR-5008-5p, hsa-miR-4268, hsa-miR-500b-5p, hsa-miR-4750-3p, hsa-miR-1537-5p, hsa-miR-92a-2-5p, hsa-miR-3156-3p, hsa-miR-5000-5p, hsa-miR-610, hsa-miR-651-5p, hsa-miR-7110-5p, hsa-miR-4493, hsa-miR-495-3p, hsa-miR-3127-3p, hsa-miR-1307-3p, hsa-miR-25-3p, hsa-miR-27a-3p, hsa-miR-6869-5p,
hsa-miR-500a-5p, hsa-miR-4256, hsa-miR-8085, hsa-miR-6735-5p, hsa-miR-6803-3p, hsa-miR-4271, hsa-miR-1205, hsa-miR-548ay-5p, hsa-miR-4314, hsa-miR-96-5p, hsa-miR-6895-5p, hsa-miR-320b, hsa-let-7a-2-3p, hsa-miR-6502-3p, hsa-miR-5196-5p, hsa-miR-4708-3p, hsa-miR-411-5p, hsa-miR-508-3p, hsa-miR-548j-5p, hsa-miR-569, hsa-miR-4481, hsa-miR-206, hsa-miR-135a-3p, hsa-miR-20a-5p, hsa-miR-4507,
hsa-miR-6884-5p, hsa-miR-5589-5p, hsa-miR-4733-5p, hsa-miR-490-3p, hsa-miR-4494, hsa-miR-202-5p, hsa-miR-6133, hsa-miR-6508-5p, hsa-miR-192-5p, hsa-miR-3690, hsa-miR-744-5p, hsa-miR-891a-3p, hsa-miR-548bb-3p, hsa-miR-1912-3p, hsa-miR-6716-5p, hsa-miR-4742-3p, hsa-miR-548av-5p, hsa-miR-4446-5p, hsa-miR-3200-3p, hsa-miR-298, hsa-miR-188-3p, hsa-miR-142-5p, hsa-miR-5193, hsa-miR-4504, hsa-miR-6797-5p,
hsa-miR-6816-5p, hsa-miR-1914-5p, hsa-miR-6735-3p, hsa-miR-6890-5p, hsa-miR-1827, hsa-miR-4698, hsa-miR-3126-5p, hsa-miR-151a-3p, hsa-miR-1295b-3p, hsa-miR-7107-3p, hsa-miR-1976, hsa-miR-4777-5p, hsa-miR-510-3p, hsa-miR-6858-5p, hsa-miR-3064-3p, hsa-miR-663a, hsa-miR-5698, hsa-miR-423-3p, hsa-miR-2113, hsa-miR-422a, hsa-miR-3945, hsa-miR-510-5p, hsa-miR-4726-5p, hsa-miR-1301-5p, hsa-miR-4263,
hsa-miR-607, hsa-miR-6827-5p, hsa-miR-24-3p, hsa-miR-199a-5p, hsa-miR-125b-5p, hsa-miR-4778-3p, hsa-miR-3689a-5p, hsa-miR-4799-5p, hsa-miR-4695-5p, hsa-miR-6813-3p, hsa-miR-4319, hsa-miR-6793-3p, hsa-miR-200a-3p, hsa-miR-451b, hsa-miR-19a-3p, hsa-miR-6768-5p, hsa-miR-6857-3p, hsa-miR-145-5p, hsa-miR-544a, hsa-miR-4639-3p, hsa-miR-3650, hsa-miR-4310, hsa-miR-1290, hsa-miR-601, hsa-miR-7159-5p,
hsa-miR-218-5p, hsa-miR-4743-5p, hsa-miR-4731-3p, hsa-miR-877-3p, hsa-miR-6779-5p, hsa-miR-4705, hsa-miR-1295b-5p, hsa-miR-512-5p, hsa-miR-6790-5p, hsa-miR-532-3p, hsa-miR-6124, hsa-miR-7108-3p, hsa-miR-7161-3p, hsa-miR-29a-5p, hsa-miR-4658, hsa-miR-1200, hsa-miR-4700-3p, hsa-miR-6777-5p, hsa-miR-378a-5p, hsa-miR-5589-3p, hsa-miR-6079, hsa-miR-4722-5p, hsa-miR-670-3p, hsa-miR-4485-5p, hsa-miR-31-5p,
hsa-miR-6849-3p, hsa-miR-548am-3p, hsa-miR-1224-3p, hsa-miR-548d-5p, hsa-miR-1273h-5p, hsa-miR-105-5p, hsa-miR-559, hsa-miR-1321, hsa-miR-219b-3p, hsa-miR-6750-3p, hsa-miR-323b-5p, hsa-miR-579-3p, hsa-miR-126-5p, hsa-miR-4466, hsa-miR-4646-5p, hsa-miR-3921, hsa-miR-6719-3p, hsa-miR-516b-3p, hsa-miR-874-5p, hsa-miR-761, hsa-miR-3158-5p, hsa-miR-1287-5p, hsa-miR-136-5p, hsa-miR-4727-3p, hsa-miR-3934-3p,
hsa-miR-6872-3p, hsa-miR-548as-3p, hsa-miR-3179, hsa-miR-526b-3p, hsa-miR-548ba, hsa-miR-4664-5p, hsa-miR-1238-3p, hsa-miR-4795-3p, hsa-miR-139-5p, hsa-miR-4666a-5p, hsa-miR-548aa, hsa-miR-1207-5p, hsa-miR-6791-3p, hsa-miR-6826-3p, hsa-miR-543, hsa-miR-519b-3p, hsa-miR-759, hsa-miR-3125, hsa-miR-5190, hsa-miR-655-5p, hsa-miR-10a-5p, hsa-miR-199b-3p, hsa-miR-5687, hsa-miR-4472, hsa-miR-3192-5p,
hsa-miR-208a-5p, hsa-miR-4516, hsa-miR-4531, hsa-miR-6810-3p, hsa-miR-6515-3p, hsa-miR-183-3p, hsa-miR-509-3-5p, hsa-miR-4433b-5p, hsa-miR-425-3p, hsa-miR-3672, hsa-miR-6792-3p, hsa-miR-6824-3p, hsa-miR-5579-5p, hsa-miR-3616-5p, hsa-miR-215-3p, hsa-miR-1343-5p, hsa-miR-3617-3p, hsa-miR-4301, hsa-miR-556-5p, hsa-miR-3614-5p, hsa-miR-7114-5p, hsa-miR-205-3p, hsa-miR-6085, hsa-miR-567, hsa-miR-519c-3p,
hsa-miR-3117-5p, hsa-miR-1236-3p, hsa-miR-4793-5p, hsa-miR-6769b-3p, hsa-miR-6877-3p, hsa-miR-4753-5p, hsa-miR-7156-3p, hsa-miR-376a-3p, hsa-miR-661, hsa-miR-7847-3p, hsa-miR-3620-3p, hsa-miR-9-3p, hsa-miR-5003-3p, hsa-miR-205-5p, hsa-miR-6868-3p, hsa-miR-570-3p, hsa-miR-6759-3p, hsa-miR-520f-5p, hsa-miR-30c-1-3p, hsa-miR-208a-3p, hsa-miR-1292-3p, hsa-miR-4502, hsa-miR-4749-3p, hsa-miR-199a-3p, hsa-miR-665,
hsa-miR-6801-5p, hsa-miR-1237-3p, hsa-miR-924, hsa-miR-1293, hsa-miR-378b, hsa-miR-9-5p, hsa-miR-223-5p, hsa-miR-100-3p, hsa-miR-323a-5p, hsa-miR-107, hsa-miR-4324, hsa-miR-485-5p, hsa-miR-577, hsa-miR-146b-5p, hsa-miR-3143, hsa-miR-2114-3p, hsa-miR-342-5p, hsa-miR-519d-3p, hsa-miR-5582-3p, hsa-miR-3689e, hsa-miR-98-5p, hsa-miR-6883-5p, hsa-miR-3689b-5p, hsa-miR-511-5p, hsa-miR-4316,
hsa-miR-6862-3p, hsa-miR-24-2-5p, hsa-miR-6796-5p, hsa-miR-4667-5p, hsa-miR-34a-3p, hsa-miR-4323, hsa-miR-200c-5p, hsa-miR-29c-3p, hsa-miR-452-5p, hsa-miR-320e, hsa-miR-548aq-5p, hsa-miR-6756-3p, hsa-miR-3934-5p, hsa-miR-6879-3p, hsa-miR-548ar-5p, hsa-miR-4476, hsa-miR-374a-3p, hsa-miR-4753-3p, hsa-miR-6754-3p, hsa-miR-6783-3p, hsa-miR-548u, hsa-miR-548f-5p, hsa-miR-5009-3p, hsa-miR-3197, hsa-miR-6794-3p,
hsa-miR-873-5p, hsa-miR-505-3p, hsa-miR-4772-5p, hsa-miR-4733-3p, hsa-miR-4659a-3p, hsa-miR-4322, hsa-miR-125a-5p, hsa-miR-199b-5p, hsa-miR-518d-5p, hsa-miR-4716-3p, hsa-miR-5047, hsa-miR-5702, hsa-miR-181a-2-3p, hsa-miR-3121-3p, hsa-miR-5189-5p, hsa-miR-374b-5p, hsa-miR-548x-5p, hsa-miR-6847-3p, hsa-miR-4668-5p, hsa-miR-455-3p, hsa-miR-3192-3p, hsa-miR-6504-3p, hsa-miR-1324, hsa-miR-552-5p, hsa-miR-4677-3p,
hsa-miR-4288, hsa-miR-6786-3p, hsa-miR-6834-5p, hsa-miR-4746-3p, hsa-miR-4710, hsa-miR-548ae-5p, hsa-miR-1913, hsa-miR-1183, hsa-miR-6726-5p, hsa-miR-6502-5p, hsa-miR-6873-5p, hsa-miR-92a-1-5p, hsa-miR-6715a-3p, hsa-miR-4277, hsa-miR-6509-3p, hsa-miR-3126-3p, hsa-miR-4281, hsa-let-7g-5p, hsa-miR-4651, hsa-miR-4519, hsa-miR-4709-3p, hsa-miR-365b-5p, hsa-miR-5590-3p, hsa-miR-6730-3p, hsa-miR-146a-5p,
hsa-miR-6782-5p, hsa-miR-5587-3p, hsa-miR-520c-3p, hsa-miR-520g-3p, hsa-miR-744-3p, hsa-miR-7158-3p, hsa-miR-6841-5p, hsa-miR-4776-5p, hsa-miR-4444, hsa-miR-20b-3p, hsa-miR-2909, hsa-miR-548m, hsa-miR-520d-5p, hsa-miR-1299, hsa-miR-329-5p, hsa-miR-518a-5p, hsa-miR-4325, hsa-miR-4514, hsa-miR-3929, hsa-miR-4529-3p, hsa-miR-6127, hsa-miR-550b-2-5p, hsa-miR-6855-3p, hsa-miR-1910-3p, hsa-miR-3606-5p,
hsa-miR-4312, hsa-miR-515-3p, hsa-miR-6885-3p, hsa-miR-527, hsa-miR-4465, hsa-miR-3149, hsa-miR-4661-3p, hsa-miR-6738-5p, hsa-miR-548az-5p, hsa-miR-3186-5p, hsa-miR-3661, hsa-miR-5697, hsa-miR-4722-3p, hsa-miR-6722-3p, hsa-miR-548aj-5p, hsa-miR-3935, hsa-let-7d-5p, hsa-miR-4678, hsa-miR-644a, hsa-miR-512-3p, hsa-miR-15b-5p, hsa-miR-18a-5p, hsa-miR-5000-3p, hsa-miR-3652, hsa-miR-4638-5p,
hsa-miR-519d-5p, hsa-miR-8071, hsa-miR-3120-5p, hsa-miR-6791-5p, hsa-miR-4292, hsa-miR-5585-3p, hsa-miR-1343-3p, hsa-miR-3928-3p, hsa-miR-4503, hsa-miR-548k, hsa-miR-3148, hsa-miR-1253, hsa-miR-574-5p, hsa-miR-330-3p, hsa-miR-6499-3p, hsa-miR-5089-5p, hsa-miR-6857-5p, hsa-miR-301b-3p, hsa-miR-20a-3p, hsa-miR-3145-5p, hsa-miR-140-3p, hsa-miR-6720-5p, hsa-miR-6790-3p, hsa-miR-939-5p, hsa-miR-548e-3p,
hsa-miR-148a-3p, hsa-miR-200b-3p, hsa-miR-4703-3p, hsa-miR-1298-3p, hsa-miR-6823-3p, hsa-miR-1257, hsa-miR-4684-3p, hsa-miR-3194-5p, hsa-miR-6883-3p, hsa-miR-6130, hsa-miR-99a-3p, hsa-miR-4780, hsa-miR-4774-3p, hsa-miR-6729-5p, hsa-miR-335-5p, hsa-miR-1233-5p, hsa-miR-372-3p, hsa-miR-4720-3p, hsa-miR-8075, hsa-miR-4434, hsa-miR-4672, hsa-miR-3605-5p, hsa-miR-6738-3p, hsa-miR-320c, hsa-miR-6722-5p,
hsa-miR-8061, hsa-miR-6861-3p, hsa-miR-1468-3p, hsa-miR-5701, hsa-miR-1298-5p, hsa-miR-642a-3p, hsa-miR-1251-3p, hsa-miR-658, hsa-miR-548f-3p, hsa-miR-6134, hsa-miR-449b-3p, hsa-miR-4650-3p, hsa-miR-4649-5p, hsa-miR-8059, hsa-miR-7108-5p, hsa-miR-548o-3p, hsa-miR-196b-5p, hsa-miR-3184-5p, hsa-miR-625-5p, hsa-miR-1247-5p, hsa-miR-6864-3p, hsa-miR-412-3p, hsa-miR-6867-5p, hsa-miR-18b-5p, hsa-miR-7161-5p,
hsa-miR-193a-5p, hsa-miR-3927-5p, hsa-miR-5003-5p, hsa-miR-487b-5p, hsa-miR-143-3p, hsa-miR-490-5p, hsa-miR-4726-3p, hsa-miR-6792-5p, hsa-miR-3613-3p, hsa-miR-137-3p, hsa-miR-4436a, hsa-miR-302a-3p, hsa-miR-526a-5p, hsa-miR-505-5p, hsa-miR-642b-3p, hsa-miR-129-1-3p, hsa-miR-4711-5p, hsa-miR-6787-3p, hsa-miR-6764-3p, hsa-miR-1911-3p, hsa-miR-539-5p, hsa-miR-4451, hsa-miR-3147, hsa-miR-6815-5p, hsa-miR-3913-3p,
hsa-miR-1285-3p, hsa-miR-144-3p, hsa-miR-181b-3p, hsa-miR-1182, hsa-miR-506-3p, hsa-miR-548t-3p, hsa-miR-411-3p, hsa-miR-654-5p, hsa-miR-4736, hsa-miR-367-3p, hsa-miR-183-5p, hsa-miR-32-3p, hsa-miR-671-5p, hsa-miR-1224-5p, hsa-miR-492, hsa-miR-8079, hsa-miR-4663, hsa-miR-4428, hsa-miR-6511b-5p, hsa-miR-1263, hsa-miR-449a, hsa-miR-500b-3p, hsa-miR-106b-5p, hsa-miR-4756-3p, hsa-miR-8057,
hsa-miR-4513, hsa-miR-4300, hsa-miR-155-5p, hsa-miR-216b-5p, hsa-miR-3675-3p, hsa-miR-588, hsa-miR-5591-5p, hsa-miR-3925-3p, hsa-miR-7154-3p, hsa-miR-889-5p, hsa-miR-4286, hsa-miR-5580-3p, hsa-miR-3619-5p, hsa-miR-4427, hsa-miR-5189-3p, hsa-miR-363-3p, hsa-miR-5010-5p, hsa-miR-6750-5p, hsa-miR-8077, hsa-miR-223-3p, hsa-miR-296-3p, hsa-miR-7155-5p, hsa-miR-3141, hsa-miR-584-3p, hsa-miR-138-1-3p,
hsa-miR-3916, hsa-miR-4302, hsa-miR-1909-3p, hsa-miR-3622b-3p, hsa-miR-933, hsa-miR-7112-3p, hsa-miR-2355-3p, hsa-miR-642b-5p, hsa-miR-378f, hsa-miR-23b-3p, hsa-miR-516b-5p, hsa-miR-4725-3p, hsa-miR-106b-3p, hsa-miR-664a-5p, hsa-miR-6739-3p, hsa-miR-297, hsa-miR-6736-5p, hsa-miR-551b-5p, hsa-miR-3165, hsa-miR-580-3p, hsa-miR-3680-3p, hsa-miR-1304-3p, hsa-miR-6776-5p, hsa-miR-4482-5p, hsa-miR-561-3p,
hsa-miR-2467-3p, hsa-miR-1236-5p, hsa-miR-455-5p, hsa-miR-6748-5p, hsa-miR-27b-5p, hsa-miR-1305, hsa-miR-1227-3p, hsa-miR-1268a, hsa-miR-1291, hsa-miR-6724-5p, hsa-miR-548i, hsa-miR-646, hsa-miR-197-5p, hsa-miR-3973, hsa-miR-4779, hsa-miR-30e-5p, hsa-miR-3136-5p, hsa-miR-6739-5p, hsa-miR-3157-3p, hsa-miR-3153, hsa-miR-5681b, hsa-miR-4656, hsa-miR-7150, hsa-miR-185-5p, hsa-miR-1262,
hsa-miR-93-5p, hsa-miR-33a-5p, hsa-miR-548t-5p, hsa-miR-221-3p, hsa-miR-449b-5p, hsa-miR-4725-5p, hsa-miR-6752-5p, hsa-miR-3122, hsa-miR-330-5p, hsa-miR-4309, hsa-miR-3692-3p, hsa-miR-670-5p, hsa-miR-922, hsa-miR-4786-5p, hsa-miR-377-3p, hsa-miR-4433a-3p, hsa-miR-641, hsa-miR-6507-3p, hsa-miR-152-3p, hsa-miR-6848-5p, hsa-miR-6841-3p, hsa-miR-548aw, hsa-miR-4717-3p, hsa-miR-4804-3p, hsa-miR-4529-5p,
hsa-miR-548ad-5p, hsa-miR-4776-3p, hsa-miR-3919, hsa-miR-586, hsa-miR-8072, hsa-miR-558, hsa-miR-4260, hsa-miR-548ah-3p, hsa-miR-6798-5p, hsa-miR-623, hsa-miR-6875-5p, hsa-miR-7111-5p, hsa-miR-128-2-5p, hsa-miR-4264, hsa-miR-6860, hsa-miR-8082, hsa-miR-7977, hsa-miR-3183, hsa-miR-548p, hsa-miR-3688-3p, hsa-miR-5100, hsa-miR-7151-5p, hsa-miR-24-1-5p, hsa-miR-4509, hsa-miR-34c-5p,
hsa-miR-6736-3p, hsa-miR-4496, hsa-miR-382-3p, hsa-miR-3667-3p, hsa-miR-4687-5p, hsa-miR-8062, hsa-miR-186-3p, hsa-miR-302c-3p, hsa-miR-7157-5p, hsa-miR-8083, hsa-miR-1248, hsa-miR-410-3p, hsa-miR-4510, hsa-miR-1266-3p, hsa-miR-652-3p, hsa-miR-3190-3p, hsa-miR-6871-3p, hsa-miR-557, hsa-miR-147a, hsa-miR-1197, hsa-miR-6780b-5p, hsa-miR-452-3p, hsa-miR-3157-5p, hsa-miR-4463, hsa-miR-6801-3p,
hsa-let-7i-5p, hsa-miR-6776-3p, hsa-miR-4435, hsa-miR-4500, hsa-miR-33b-5p, hsa-miR-5703, hsa-miR-518e-5p, hsa-miR-92b-3p, hsa-miR-16-1-3p, hsa-miR-892c-5p, hsa-miR-6077, hsa-miR-4443, hsa-miR-25-5p, hsa-miR-6733-3p, hsa-miR-6830-5p, hsa-miR-494-5p, hsa-miR-135b-5p, hsa-miR-3664-5p, hsa-miR-649, hsa-miR-18a-3p, hsa-miR-548o-5p, hsa-miR-708-5p, hsa-miR-96-3p, hsa-miR-6510-3p, hsa-miR-216a-3p,
hsa-miR-767-5p, hsa-miR-6507-5p, hsa-miR-4775, hsa-miR-8066, hsa-miR-615-3p, hsa-miR-6125, hsa-miR-214-5p, hsa-miR-3918, hsa-miR-4270, hsa-miR-128-3p, hsa-miR-222-3p, hsa-miR-550a-3p, hsa-miR-7-5p, hsa-miR-8069, hsa-miR-4747-5p, hsa-miR-1286, hsa-miR-6165, hsa-miR-6754-5p, hsa-miR-2276-3p, hsa-miR-6878-5p, hsa-miR-1250-3p, hsa-miR-4421, hsa-miR-4758-5p, hsa-miR-4694-3p, hsa-miR-1206,
hsa-miR-3135b, hsa-miR-6796-3p, hsa-miR-548c-3p, hsa-miR-520d-3p, hsa-miR-8084, hsa-miR-3188, hsa-miR-6885-5p, hsa-miR-545-5p, hsa-miR-26a-1-3p, hsa-miR-421, hsa-miR-4524b-5p, hsa-miR-99b-5p, hsa-miR-362-3p, hsa-miR-504-5p, hsa-miR-4450, hsa-miR-3199, hsa-miR-204-5p, hsa-miR-4707-5p, hsa-miR-432-3p, hsa-miR-4740-3p, hsa-miR-3617-5p, hsa-miR-6511a-5p, hsa-miR-6819-3p, hsa-miR-363-5p, hsa-miR-6808-5p,
hsa-miR-6859-3p, hsa-miR-1288-5p, hsa-miR-210-5p, hsa-miR-5688, hsa-miR-4640-5p, hsa-miR-3177-5p, hsa-miR-4470, hsa-miR-378a-3p, hsa-miR-4785, hsa-miR-6813-5p, hsa-miR-6817-3p, hsa-miR-4760-5p, hsa-miR-576-5p, hsa-miR-17-5p, hsa-miR-6733-5p, hsa-miR-331-5p, hsa-miR-122-5p, hsa-miR-876-5p, hsa-miR-6759-5p, hsa-miR-18b-3p, hsa-miR-3161, hsa-miR-4797-5p, hsa-miR-6783-5p, hsa-miR-4294, hsa-miR-3667-5p,
hsa-miR-631, hsa-miR-6506-5p, hsa-miR-573, hsa-miR-196a-5p, hsa-miR-3140-3p, hsa-miR-491-5p, hsa-miR-378i, hsa-miR-6732-5p, hsa-miR-1265, hsa-miR-6818-5p, hsa-miR-8052, hsa-miR-3915, hsa-miR-196b-3p, hsa-miR-196a-3p, hsa-miR-4789-5p, hsa-miR-629-5p, hsa-miR-6853-3p, hsa-miR-6881-5p, hsa-miR-302d-3p, hsa-miR-153-5p, hsa-miR-7844-5p, hsa-miR-708-3p, hsa-miR-15a-5p, hsa-miR-4644, hsa-miR-2467-5p,
hsa-miR-522-5p, hsa-miR-4645-3p, hsa-miR-19b-1-5p, hsa-miR-496, hsa-miR-30b-5p, hsa-miR-5186, hsa-miR-6847-5p, hsa-miR-548ar-3p, hsa-miR-3679-3p, hsa-miR-4715-3p, hsa-miR-6799-5p, hsa-miR-589-3p, hsa-miR-4649-3p, hsa-miR-1287-3p, hsa-miR-532-5p, hsa-miR-541-5p, hsa-miR-942-3p, hsa-let-7b-5p, hsa-miR-23c, hsa-miR-3160-3p, hsa-miR-1973, hsa-miR-619-5p, hsa-miR-1915-5p, hsa-miR-8089, hsa-miR-4701-5p,
hsa-miR-193a-3p, hsa-miR-6871-5p, hsa-miR-4633-5p, hsa-miR-346, hsa-miR-520h, hsa-miR-224-5p, hsa-miR-181d-5p, hsa-miR-4685-3p, hsa-miR-552-3p, hsa-miR-608, hsa-miR-942-5p, hsa-miR-6804-5p, hsa-miR-3611, hsa-miR-3941, hsa-miR-6859-5p, hsa-miR-4724-3p, hsa-miR-3121-5p, hsa-miR-3175, hsa-miR-484, hsa-miR-6769a-5p, hsa-miR-659-3p, hsa-miR-4674, hsa-miR-211-5p, hsa-miR-548h-5p, hsa-miR-134-5p,
hsa-miR-675-5p, hsa-miR-4425, hsa-miR-424-5p, hsa-miR-6766-5p, hsa-miR-507, hsa-miR-186-5p, hsa-miR-4654, hsa-miR-4308, hsa-miR-93-3p, hsa-miR-544b, hsa-miR-875-3p, hsa-miR-563, hsa-miR-548ai, hsa-miR-4719, hsa-miR-6768-3p, hsa-miR-132-3p, hsa-miR-103a-2-5p, hsa-miR-4524a-3p, hsa-miR-1296-3p, hsa-miR-218-2-3p, hsa-miR-130b-5p, hsa-miR-340-3p, hsa-miR-4534, hsa-miR-548as-5p, hsa-miR-4692,
hsa-miR-429, hsa-miR-4424, hsa-miR-874-3p, hsa-miR-5588-3p, hsa-miR-3648, hsa-miR-1268b, hsa-miR-6892-3p, hsa-miR-548x-3p, hsa-miR-4797-3p, hsa-miR-3940-5p, hsa-miR-4724-5p, hsa-miR-3180, hsa-miR-4536-5p, hsa-miR-3142, hsa-miR-23a-3p, hsa-miR-7853-5p, hsa-miR-526b-5p, hsa-miR-3689d, hsa-miR-6789-5p, hsa-miR-370-3p, hsa-miR-6505-5p, hsa-miR-6083, hsa-miR-6833-5p, hsa-miR-3940-3p, hsa-miR-6879-5p,
hsa-miR-6500-3p, hsa-miR-620, hsa-miR-1226-3p, hsa-miR-129-5p, hsa-miR-6780a-5p, hsa-miR-6802-3p, hsa-miR-1301-3p, hsa-miR-6081, hsa-miR-3909, hsa-miR-767-3p, hsa-miR-136-3p, hsa-miR-4259, hsa-miR-640, hsa-miR-8063, hsa-miR-6089, hsa-miR-6773-5p, hsa-let-7f-5p, hsa-miR-3912-5p
